# transcription factor TFIIH core complex

Organism: Schizosaccharomyces pombe
Source: Gene Ontology annotations
Aspect: cellular component
Evidence codes: IBA biological aspect of ancestor; IDA direct assay; IEA electronic annotation; ISO sequence orthology

The 7 subunit core of TFIIH that is a part of either the general transcription factor holo-TFIIH or the nucleotide-excision repair factor 3 complex. In S. cerevisiae/humans the complex is composed of: Ssl2/XPB, Tfb1/p62, Tfb2/p52, Ssl1/p44, Tfb4/p34, Tfb5/p8 and Rad3/XPD.

Genes annotated directly (7):
- rad15 (transcription factor TFIIH complex subunit Rad15): part of, ISO
- ssl1 (transcription factor TFIIH complex subunit Ssl1): part of, IEA; ISO
- tfb5 (transcription factor TFIIH complex subunit Tfb5): part of, IEA; IBA
- ptr8 (transcription factor TFIIH complex ERCC-3 subunit Ptr8): part of, ISO
- tfb2 (transcription factor TFIIH complex subunit Tfb2): part of, IEA; IBA
- tfb1 (transcription factor TFIIH complex subunit Tfb1): part of, IDA PMID:15182371; IEA; IBA
- tfb4 (transcription factor TFIIH complex subunit Tfb4): part of, IEA; IBA

Identifier: GO:0000439
Synonyms: core TFIIH complex; SSL2-core TFIIH complex
Parent terms: is a RNA polymerase II transcription regulator complex
Child terms with annotated genes: core TFIIH complex portion of holo TFIIH complex (1)
